Organism: Homo sapiens
Source: miEAA, miRPathDB GO Molecular function mature

microRNAs (5):
- hsa-miR-6870-5p
- hsa-miR-4723-5p
- hsa-miR-7109-5p
- hsa-miR-7111-5p
- hsa-miR-6873-5p

microRNA set: mRNA cap binding
